# Agranular insular area, ventral part

Organism: Mus musculus (genes given as human orthologs)
Source: Harmonizome dataset Allen Brain Atlas Adult Mouse Brain Tissue Gene Expression Profiles
Set type: tissue
Association: gene-tissue associations by differential expression of gene across tissues
Measurement: gene expression by in situ hybridization

High expression (431):
GNG2 KLK5 GPATCH1 POLR2K GBP5 ADD1 ADAM10 ACTG1 PRSS12 SSBP3 SRR RAB7A JAZF1 CYB5A TYROBP PPFIA3 SIRPA APOM SPPL2C ERICH6 SDHA SPACA1 CCDC175 PADI1 FBXO42
SLC22A24 SH3GL3 IL17A PSMD8 OR1S1 ADAD1 RMND5B NAGK SEC63 SYNGR4 DKK2 BMP8A PGBD1 CCKBR GNB4 LKAAEAR1 MARCHF6 PRKCI C10orf62 PON3 ANKRA2 CASK RECQL4 JMJD4 DPM2
HSBP1 THY1 PRR14 MRPL44 MMP16 LAMB3 CLRN1 LRRIQ1 HAAO PDGFA EIPR1 RUFY4 SLITRK5 NNMT DDA1 SPG11 KIAA0319 OTUD6A PRPH AP3S1 PXMP2 AMBN TSPEAR NANOS2 HACE1
CELA2A BRAP GPR162 B4GALT6 PNLIPRP2 SEL1L TRIM14 FLOT1 SLC25A44 CACNB1 UPK1A VPS8 CIBAR1 KISS1 MYCT1 FYRD1 YAP1 ACTN4 FRAS1 PDIA5 RNF130 METTL13 AP4S1 AGA SDK1
KEL ADCY2 C11orf97 UTP25 SNX18 CWC25 DOK5 NPAT OR4M1 ARHGDIA FCER2 ACTR2 SLC39A10 TNNC1 DPPA5 NT5C2 SORBS2 R3HDML SHPK TAOK1 POMK GPRC6A FUT1 TMEM120B TRAPPC6B
ZNF366 C2orf69 TMEM181 GASK1A MTPN DKC1 OPRK1 ACO1 EIF4G1 XRCC6 ST14 PCNX2 ODAPH VPS35 FBXW9 CEP20 FHL2 ISLR2 MNX1 NPHP4 BFSP1 SUSD5 WSB2 PIANP COL20A1
TNR ZNF668 FBXO45 CLIC5 RAG1 NVL PCSK9 FNTB SLC68A1 POU5F1 KIFAP3 CLSPN RAB12 SMYD3 ECHDC2 KIAA1217 PDIA3 DKKL1 ARMC8 LOC102723545 RNF167 VOPP1 DAB2IP MICAL1 KRT80
CDYL2 HINT3 NMT2 DISC1 TWIST1 SMOC2 DIABLO PRSS16 KIF17 C5orf52 HSPA1L PRICKLE2 GXYLT2 STUB1 FGL1 RCCD1 SERTAD1 NTNG2 BNIP3 GCC2 ABI2 C1orf185 MCEE TEX10 RXRG
HEATR3 KCTD11 C9orf40 NQO1 WDR47 FLRT1 PHACTR1 PRKAG1 CDH10 BMP3 CSNK2A1 RAP2A C12orf56 CNOT7 GTPBP2 TMEM138 XTBD1 BAG4 CLEC4G KLHL41 IFRD1 NOL4 EPB42 NDST2 TRRAP
MYRIP PDLIM1 NCAM2 XKR7 GNB1 NPEPL1 CHRND MZB1 ASIC5 MUC5B NDST1 SRPK3 BRIP1 SLC4A10 ZKSCAN8 EHBP1 PDE7B ENTPD5 G2E3 SLC35G6 AMZ1 B4GALT2 FAT1 IRF5 SERPINB4
KCNMB3 PKN1 CDK9 CHST1 VPS53 LINS1 HILPDA C10orf90 TFEC MRPL50 TRIB2 GRPR TRAF4 FBXO6 COMMD4 SNX12 VPS54 COPS8 NAPA AP5M1 LRRN4 ILF2 ESPNL REG1A LMBRD1
SSMEM1 UBE2Q1 SENP3 PKDREJ ZNF697 SYNE4 EI24 MAT2B CCL21 EXOSC6 OR11H6 GRIPAP1 PACS1 OR2T8 VPS4A THOP1 TMEM255B PAICS MAPK1 SCUBE1 STX1A CCDC116 ATOH8 CCN3 VSTM2B
TREM1 LZIC RDH12 TMEM95 PPP1R35 SIGLEC10 DNASE2B ZNF446 DCAF17 SFRP5 SAMD4B PCIF1 FBXL16 TXNDC9 CDK8 ANKRD33B GNB5 HMGCR CNOT1 NT5C CHMP1A CHST9 ACKR2 OR6F1 ACVR1B
MBNL3 LIPG CD28 OR10P1 KCNT2 ASXL3 B3GAT1 RAB5A GARIN2 DPY30 ALKBH1 TRIM45 CZIB BRD7 PHF21B PRKAG2 USP10 EFL1 ENC1 FGFR1OP2 DDOST RMND1 POLR2E SNRNP27 C12orf71
KRT28 DUSP3 MMADHC ATP6V0D1 IL12A EMC2 NUDT7 CSRNP2 KLF10 TCF23 MED23 DRC9 PAOX SATB2 PPP1R12A DOCK3 RBM26 FGD2 RANBP9 KCNMB4 ZMAT5 KRI1 ADGRL1 MBNL2 RGS12
HS3ST2 PROKR1 SPPL3 TAX1BP1 ARF3 CCR9 GLYCTK RTN3 SMPD4 UBALD2 RYBP CATSPERB THRA EPN2 MEX3A BZW1 RTN4RL2 NFYA MACROD2 TCAF1 PSRC1 MYH3 ZNF394 GNAI1 INO80
DDX19B PDC ATL1 ETNK2 ITPA RFX6 DIO3 ZMYND15 GADD45B NDC80 ARHGAP25 FAM171A2 IL18R1 TGIF2LX ZC3H12B TAF2 CCDC181 SLC35F1 PEX5 TCTN3 ADAM20 ZNF317 GFRA2 ASCC3 RNASE6
CENPT MCEMP1 RNF224 PDZRN4 SHOX2 MND1

Low expression (621):
TTC38, ZNF566, ITGA2, VEGFA, SULT6B1, CFD, ANO2, CAMP, SLC15A5, TXNRD1, UQCRFS1, PACSIN2, TMPRSS11F, PM20D2, TAOK2, TMEM225, TIE1, UNC13C, ABAT, OR13J1, OR52L1, IQSEC1, TSPAN8, NUBPL, PARVA,
ATP11C, DDX55, TOB2, SREBF1, PTGDS, VSIG10, PAPPA, VWCE, DYDC1, TRIM56, CCL25, DAAM2, LRP2, TESPA1, AHCYL2, PBXIP1, LRAT, USP40, C5orf46, TRMT1L, SLC51A, ELL3, SOWAHB, PIERCE2, VWA5A,
TMEM41A, MXRA8, MROH7, SRCAP, GPHA2, MAPK15, CLDND2, NSUN4, SOX13, NADK2, LMTK1, SHD, GULP1, PREX2, FCHSD2, CECR2, MPI, C19orf38, SLC2A1, ATAD5, LOC100129924, C1orf52, NDUFC1, MED18, WDR31,
LCP2, GPSM3, BCAN, OR1M1, FAN1, SUN3, TBC1D9B, OR10V1, TPRA1, VAMP1, KCNN3, FNDC11, KCTD8, OCM, HEMGN, PKD2L1, MATCAP1, ADGRF4, GLUL, CFAP300, STEAP2, DNAH11, CAT, PLA2G7, CDHR4,
SGMS1, PBLD, MFSD2A, TBC1D16, KRTDAP, NXNL2, PRR18, GJB6, PADI2, USP8, RINL, PRSS42P, FGF9, CDKN3, ZCRB1, ARHGAP12, OSBPL7, CAPRIN2, KLHL1, TTC4, SERINC5, GPN3, ZCCHC7, PMP22, HCN4,
CLASP1, ID3, KLF2, KIRREL2, SNTB1, HSPG2, PNKD, TAFA4, WNT6, TTK, OR2C1, TCF12, GJB1, SLC2A4, CHRM5, ATP1A2, ADGB, ADAD2, CLDN19, NLRP3, RASSF4, MARCO, TSACC, ARMH1, CHPT1,
AGBL1, CERS2, PANK4, PLA2G12A, MC3R, MOGAT1, ARHGEF10, ZNF726, PHLDB2, TSPAN6, GSN, OIP5, PNPLA3, TAS2R13, MYL9, SLC13A3, SLC25A39, HMGA1, LOC102723903, RARRES2, TRMU, NAGA, GFAP, PIDD1, ODAD1,
CEPT1, KCNH2, FAM124B, SERPIND1, NOTCH3, KCNK15, KIAA0040, SELENOP, CCND3, CREBL2, EIF1B, LAPTM4A, RASSF8, FAM221A, FTCD, RCBTB2, SLC26A5, PROP1, SNCG, UBN2, ERI2, SPINK8, AGTRAP, KDM2B, RFT1,
GABARAP, KCNJ16, HORMAD1, LGSN, PGGHG, SERPINB1, LAX1, PAFAH1B3, S100A16, ACSS2, WDR35, GPAT4, CLK1, NHLRC3, PHLPP1, TRIM28, TPCN2, LAMP2, DPT, WNT2B, CLK3, SFXN5, TMEM106C, ZXDC, PARP2,
IBA57, POU2AF3, MASP2, ABCC8, CLDN4, SP1, GLUD1, HTRA2, SNX4, TNXB, HEATR6, CREG1, UBE3D, MMP15, LRRC34, ZBTB7B, ATP5PF, PRRX2, CARS1, GNRHR, ICMT, DNA2, TIMP3, MTM1, JUN,
CLIC6, ZNF182, GAB1, ITGA3, GPR37L1, TNS3, TRMT2B, SSBP1, PCDHB1, LY86, ACTR5, SLC38A4, PDE1C, PGGT1B, SLC11A2, IK, B3GNT5, SERPINF1, ZFP91, TEAD1, CHRNA3, ITGB7, PDLIM2, MICALL2, IL17RB,
GLP1R, ALDH9A1, TVP23A, AKAP12, SAT1, TTR, OR52B4, ARRDC1, CRYGN, TEX11, ODF2, FAM89B, ISYNA1, LHX5, RBL2, MRPS15, TTYH2, RRH, STON2, UNC5B, FBXO41, PDE6B, DOCK6, BEND6, FAM168B,
OR1J1, ST6GALNAC3, SORBS3, LRPPRC, SNAPIN, ORAI1, KCNH8, RAB11A, TSPAN2, PACS2, ATP7B, STK33, UPK3B, CALHM4, DENND6A, GLIPR2, ALDOC, CCDC120, MKI67, NDUFA3, LGI4, FNBP1, CREB3L1, DNPEP, PHF20,
P2RX5, CDH1, C1QL2, QKI, IMPDH1, GJA1, BBS2, FN1, MMP3, NDUFS8, RCL1, MBP, TNNI3K, TANC1, TTLL7, GNB3, RICTOR, NDRG2, VIM, USP6NL, SLC39A12, ANXA5, DNAJC18, NPR1, PRPSAP2,
PDE6C, OR11A1, PCID2, ANXA4, DENND2B, CAV3, TP73, ADARB1, LRIG1, PRDX1, HTR2B, ACADL, LGALS3BP, MIER1, EEF1AKMT2, TBC1D25, GAS2, CSRP1, SPECC1, IFT172, MANBA, FLNA, SLC25A34, MMEL1, HAS2,
RRP1B, IKZF2, FAM174A, SH3TC2, VWA5B2, HSPB8, C16orf54, CCDC47, SENP1, OR51S1, MAGED2, SECTM1, ERMARD, CUBN, EOGT, SAMD10, PIM3, SCARF2, MMP7, MAP3K21, ITGB5, SCN7A, MAD2L1, CA14, ITPR2,
OASL, RGS5, HNRNPH1, LOC100507656, KNDC1, ATP13A5, CFAP107, ELOVL6, CXCL6, MED21, DDX60, FCN1, TMBIM1, GTPBP10, RING1, RERE, THEM4, CD9, AGTR2, CENPI, ADAM21, SOX10, PCDH9, PRPS2, TMEM184B,
NACC2, GDF11, ANK1, MFSD6L, OLIG2, MAP7D1, ADIPOR2, OR4N5, OSBPL9, CLCN7, ITGAX, LBH, CLPB, CLPSL2, TRIM38, RPS15A, MOBP, LYPLA1, FAM181B, UBA2, DEPDC1, PPP6R3, SPTSSB, HAT1, PLD5,
ACYP1, CLIC4, NBEAL2, CMTM5, PPP2R5D, IGF2, CDC50B, ADCYAP1R1, PCNX4, TMEM45B, ERICH6B, PLEKHG2, CD207, CP, SYTL3, NFYC, PCDH10, SHKBP1, PLEKHH1, LILRB4, SLC25A17, C16orf95, MOG, FN3K, RNF13,
PRKRA, CA2, APPL2, VCL, MTRR, FGFR2, ATP11A, CLASP2, CHD7, DESI1, PLA2R1, TRPM3, PELO, TLN1, IGDCC4, TATDN2, TAS2R16, CABP4, GUCY2D, ALDH5A1, SLC23A3, RANBP1, TBKBP1, LYZ, ARHGAP6,
TADA3, HADHB, B3GNT4, FRRS1, TMX1, FABP12, PNKP, HMBOX1, ALPK3, SELENOV, PIEZO1, RAB20, CRYAB, DCN, MTHFD1, SPAG1, PRSS27, MYH13, CDK2, KLK6, FASTK, RCAN3, KIF13A, EIF4B, SLC4A2,
TMEM87B, B3GALT5, INPP5F, MAG, UBD, ATP13A4, RPGR, TUBB3, EXOC3L2, ANKRD55, IVD, PDGFRB, SNX19, HSPA9, RPL3L, OR6S1, P2RX6, VWA8, ENDOD1, U2SURP, GATM, EPAS1, METTL21A, ZKSCAN1, SLC12A2,
EPYC, CDC7, DLK1, PTPRB, PI4K2B, RPL19, ARMCX3, RPN2, PLPP2, CLU, TYW5, DGAT1, RGS3, SLC44A1, DIPK1C, STAT3, TSC22D3, SMC6, NKRF, PLEKHG3, EPB41L3, OLIG1, PBRM1, FADS6, SELENBP1,
SIL1, NEMP1, PKN3, CCDC61, PRSS58, ATP8B1, AQP4, CMTM8, CGNL1, FGF4, CACNB2, ATP1B2, CAVIN4, HLX, RPUSD4, VLDLR, TAS1R3, MKRN3, SHROOM1, CHMP6, ATP1B3, PIP4P1, IFT70B, MBD5, ZNF502,
GBGT1, MAP3K4, C9orf72, PYGB, DHX35, RP1, SMARCD2, TMEM176A, SCNM1, BCAM, C6orf136, MGMT, GPC5, TRPV4, SURF6, DCTN1, CASQ2, KHSRP, SMCO2, ODF4, RPS11
